Burkitt Lymphoma
Homo sapiens, Enrichr library DisGeNET

Set type: genes associated with a disease
Resource: https://www.disgenet.org

Genes (406):
A4GALT ABCB1 ABL1 AFF1 AGO2 AHSA1 AICDA AIMP2 AKT1 APAF1 APC APCS APP ARHGAP24 ARID1A ARL2BP ATF2 ATF6 ATM ATN1 ATP2A3 AUTS2 BACH2 BAX BBC3
BCL11A BCL2 BCL2A1 BCL2L11 BCL5 BCL6 BCL7A BCL9 BCR BCRP2 BDNF BIRC5 BLNK BMI1 BMP6 BRCA1 BRCA2 BRD4 BSND BVR1 CAD CALD1 CAMK1 CAMK4 CASP3
CASP9 CAT CCL3 CCND1 CCND2 CCND3 CCT6B CD19 CD22 CD28 CD38 CD40 CD40LG CD44 CD58 CD6 CD69 CD70 CD79A CD79B CDCA7L CDK2 CDKN1A CDKN1B CDKN2A
CDKN2B CDKN3 CDR3 CENPC CIB1 CKS1B CKS1BP7 CLEC4D COG1 COMMD3-BMI1 CR2 CRK CRLF2 CRYZ CSE1L CSF2 CXCL12 CXCL13 CXCR4 DAP DAP3 DCLRE1C DDIT3 DDX3X DLEU1
DLL1 DNAH8 DNER DNMT1 DNMT3B DOK1 DUSP16 DUSP5 DUT E2F1 E2F4 EBI3 EBP EGF EGFR EGR1 ELN ENO1 ENTPD1 EP300 EPHB2 ERBB2 ERN1 ESR2 ETS1
ETV6 EZH2 FAU FCER2 FCGR3A FCGR3B FCRL5 FGR FH FHIT FLT3 FN1 FOXP1 FTCD FYRD1 G6PD GATA2 GATA3 GCSAM GDNF GH1 GLB1 GLI1 GMNN GNA13
GPX4 GRAP2 HACE1 HDAC7 HERPUD1 HIF1A HLA-A HLA-B HLA-C HLF HMGA1 HNRNPK HPGDS HSP90AA1 HSPA4 HSPA5 HTC2 ICAM1 ID3 IFNA1 IFNA13 IFNAR2 IFNB1 IFNG IGF1
IGH IGHD IGHM IGHV1-12 IGHV3-75 IGK IGKC IGKV3-20 IGL IHH IKZF1 IL10 IL12RB2 IL13 IL17C IL18 IL18R1 IL18RAP IL2 IL21 IL22 IL4 IL6 ING1 INSR
IRAK4 IRF4 ITGAL ITGB2 JAK1 JUNB KIT KLF4 KLRC4-KLRK1 KLRK1 KMT2A KRT20 LBR LDHA LEF1 LGALS1 LGALS4 LGALS9 LIG4 LOC102723407 LTBR MAP2K1 MAPK1 MAPK10 MAPK11
MAPK14 MAX MAZ MCL1 MCM2 MDM2 MDM4 MET MGMT MHS4 MIB1 MICA MIF MIR1204 MIR127 MIR143 MIR145 MIR146A MIR150 MIR155 MIR155HG MIR15A MIR17 MIR17HG MIR197
MIR21 MIR28 MIR29A MIR29B1 MIR29B2 MIR29C MIR34B MIR7-3HG MIRLET7C MIXL1 MKI67 MME MS4A1 MSC MST1R MTTP MUM1 MYC NAA15 NAB2 NFATC2 NFKB1 NFKB2 NFKBIA NME1
NOP56 NOTCH1 NOTCH2 NPC1 NPR2 NQO1 NR0B2 NR3C1 NUAK1 PARP1 PAX5 PBK PBX1 PC PCBP1 PDGFRA PDK1 PDLIM7 PHGDH PIK3AP1 PIK3CA PIK3CB PIK3CD PIK3CG PIK3R1
PIM1 PIM3 PINX1 PIP PIP4K2A PLAAT4 PLIN2 PLK1 PLK2 PLK3 PMAIP1 POLDIP2 POLI POLM POU2F2 PRDM1 PRL PRRT2 PSMA6 PSMB6 PSMB8 PTGS2 PTPN6 PVT1 QPCTL
RAG1 RANGAP1 RASSF1 RBL2 RET RGS1 RGS13 RHOA RIGI RIMS2 RNA28SN5 RNF19A RTEL1 RUNX1 SALL3 SAT1 SDC1 SEC14L2 SEC14L3 SERPINA9 SGSM3 SH2D1A SIRT4 SKP2 SLC22A2
SLC25A20 SLC3A2 SMAD1 SMARCA1 SMARCA4 SMC3 SMO SOAT1 SOX11 SPAG9 STAT3 TAP1 TAP2 TBC1D9 TCF3 TCF7L1 TCHP TCL1A TCL1B TFE3 TFRC TGFA TGFB1 TGFBR2 TIMP1
TLR9 TNF TNFRSF13C TNFRSF6B TNFRSF8 TNFSF10 TNFSF13B TNFSF14 TNFSF8 TNFSF9 TP53 TP73 TPP2 TRAF3 TSC1 TSC2 TSG101 TUBA1B TYK2 TYRO3 UCK2 VAV1 VEGFA VIM VPREB3
YY1 ZAP70 ZC3H12D ZFP36L2 ZMAT3 ZNF7
